SNX10
Homo sapiens, miEAA, NPInter mature

microRNAs (30):
hsa-miR-101-3p hsa-miR-1304-5p hsa-miR-1323 hsa-miR-135a-5p hsa-miR-135b-3p hsa-miR-141-3p hsa-miR-145-3p hsa-miR-146a-3p hsa-miR-27a-3p hsa-miR-27b-3p hsa-miR-3159 hsa-miR-3165 hsa-miR-323a-3p hsa-miR-330-3p hsa-miR-369-3p hsa-miR-425-3p hsa-miR-4260 hsa-miR-4272 hsa-miR-490-3p hsa-miR-513a-3p hsa-miR-548a-3p hsa-miR-548e-3p hsa-miR-548f-3p hsa-miR-548o-3p hsa-miR-567
hsa-miR-584-5p hsa-miR-590-3p hsa-miR-624-3p hsa-miR-885-3p hsa-miR-92a-1-5p
